Gene set: Fucosidosis
Species: Homo sapiens
Database: Enrichr library Rare Diseases AutoRIF Gene Lists
Set type: genes associated with a disease
Resource: https://amp.pharm.mssm.edu/geneshot/

Genes (37):
- ABO (ABO, alpha 1-3-N-acetylgalactosaminyltransferase and alpha 1-3-galactosyltransferase)
- ACD (ACD shelterin complex subunit and telomerase recruitment factor)
- ACE (angiotensin I converting enzyme)
- APOE (apolipoprotein E)
- CASP6 (caspase 6)
- CLN3 (CLN3 lysosomal/endosomal transmembrane protein, battenin)
- CLN5 (CLN5 lysosomal BMP synthase)
- CNP (2',3'-cyclic nucleotide 3' phosphodiesterase)
- DAO (D-amino acid oxidase)
- FOS (Fos proto-oncogene, AP-1 transcription factor subunit)
- FOXN1 (forkhead box N1)
- FUCA1 (alpha-L-fucosidase 1)
- GAA (alpha glucosidase)
- GAL (galanin and GMAP prepropeptide)
- GLA (galactosidase alpha)
- GLB1 (galactosidase beta 1)
- IGF2R (insulin like growth factor 2 receptor)
- INA (internexin neuronal intermediate filament protein alpha)
- KIN (Kin17 DNA and RNA binding protein)
- KIT (KIT proto-oncogene, receptor tyrosine kinase)
- LAMP1 (lysosome associated membrane protein 1)
- LAT (linker for activation of T cells)
- LIF (LIF interleukin 6 family cytokine)
- LPA (lipoprotein(a))
- LTA (lymphotoxin alpha)
- M6PR (mannose-6-phosphate receptor, cation dependent)
- MAG (myelin associated glycoprotein)
- MAL (mal, T cell differentiation protein (MAL blood group))
- NAGA (alpha-N-acetylgalactosaminidase)
- NAGLU (N-acetyl-alpha-glucosaminidase)
- NOTO (notochord homeobox)
- NUCLEOLIN (nucleolin multifunctional protein)
- OPALIN (oligodendrocytic myelin paranodal and inner loop protein)
- PLP1 (proteolipid protein 1)
- PSAP (prosaposin)
- REN (renin)
- SRI (sorcin)
